GO term: lymphoid progenitor cell differentiation
Species: Xenopus tropicalis
Database: Gene Ontology annotations
Description: The process in which a precursor cell type acquires the specialized features of a lymphoid progenitor cell. Lymphoid progenitor cells include progenitor cells for any of the lymphoid lineages.
Identifier: GO:0002320
Parent terms: is a hematopoietic progenitor cell differentiation
Aspect: biological process
Evidence codes: ISS sequence or structural similarity

Genes annotated directly (1):
- batf (basic leucine zipper transcription factor, ATF-like): acts upstream of or within, ISS
